# Arap2

Organism: Mus musculus
Source: miEAA, miRTarBase mature

microRNAs (3):
- mmu-miR-17-5p
- mmu-miR-19b-3p
- mmu-miR-301b-3p
